# PMC8519939-41525 2021 248 MOESM5 ESM.xlsx-EGFR UP V1 UP-Ensemble Gene ID EGFR

Organism: Homo sapiens
Source: Enrichr library Rummagene kinases
Set type: gene sets mined from supplementary tables of open-access papers
Resource: https://rummagene.com/

Genes (201):
A2M ABCC3 ACTG2 ADM AGO2 AKAP12 ALAS1 ANGPTL4 AOX1 APOBEC3B APOBEC3D APOBEC3F APOBEC3G APOBEC3H ARAP2 ARFGAP3 ARID5B ARNT2 ASPH ATF3 ATXN1 BACE2 BCL3 BMP7 CADPS2
CAPN2 CARMIL1 CASP7 CBLB CCDC68 CCL2 CCL22 CCN1 CCN2 CEACAM1 CEACAM5 CEACAM6 CEACAM7 CEBPD CEMIP CLDN1 COL5A2 COTL1 CRISPLD2 CSGALNACT1 CTNNAL1 CXADR CYP1B1 CYP27B1 DBNDD2
DRAM1 DRC9 DUSP4 DUSP5 DUSP6 EDN1 EGFR EGLN3 ELK3 ELL2 ENPP1 EPAS1 ERO1A ETHE1 ETS2 ETV5 EXT1 F2RL1 FADS3 FERMT2 FGB FGFR3 FGG FHOD1 FNDC3B
GABBR2 GAL GBP1 GBP2 GBP3 GCLM GCNT1 GJA1 GLRX GRAMD2B HBEGF HIVEP2 HK2 HOMER1 HSPA2 ICAM1 IDO1 IFIT3 IGF2BP2 IL15RA IL1R1 IL4R IMPA1 INHBA IRF1
ISG20 ITGA2 ITGA3 ITGB6 JUNB KCNS3 KLF4 KRT7 KRT81 KTN1 LHFPL2 LIF LOXL2 LPAR6 LPIN1 LPP LRP8 MALL MAOA MAP2K4 MAP3K5 MBNL2 MGAT4A MGLL MMP1
MMP10 MPZL2 NFIL3 NFKB2 NT5C2 P2RY6 PAPSS2 PCDH9 PDE4B PDLIM7 PGM3 PHLDA1 PIGA PLAC1 PLAGL1 PMAIP1 PSG1 PSG3 PSG4 PSG6 PSG7 PSG8 PSG9 PSMB10 PSMB9
PTPRE RAB27A RCAN1 RGS16 RHOQ RND1 RNF19A RPS6KA3 S100A8 S100A9 SAMD4A SAT1 SCCPDH SDCBP SEC23A SEL1L3 SEPTIN10 SGMS1 SGPP1 SLC12A2 SLC4A7 SLC7A11 SLC9A6 SLCO2A1 SMCO4
SNAPC1 SNX16 SOCS2 SOWAHC SPAG1 SPTLC2 SQOR SUSD6 TAF1A TAP1 TBC1D8 TCIM TFPI TGFB2 TMEM121 TMEM45A TNFAIP8 TNFRSF11B TNFRSF21 TNNT1 TNS3 TUBB2A VAV3 WIPI1 WNT5A
ZNF281

Study: PMC8519939
